Gene set: Trachea-fibroblast
Species: Homo sapiens
Database: Harmonizome dataset Tabula Sapiens Gene-Cell Associations
Description: fibroblast from trachea associated with CL_0000057 (Tabula Sapiens)
Set type: cell type
Association: gene-cell type associations by differential expression of gene across cell types
Measurement: gene expression by RNA-seq

Genes (100):
TNFSF14 STEAP1 CCL19 RARRES1 CFB FOXF2 PCSK5 MXRA5 C3 CCR3 HS6ST1 NKD2 KCP EFEMP1 TIMP1 IGFBP4 CYP1B1 CHEK2 FGF7 ACKR3 SEMA3C CCDC80 PCOLCE EMILIN1 PROCR
PLA2G2A TNXB TBX4 BMP8B PTGS1 PTGIS TSPAN11 LXN ACKR4 CHI3L2 ZNF423 ARHGEF10 CPXM2 ABCC2 C1QTNF3 KCND3 PDIA3 PI16 CXCL12 CCDC116 TPST1 HSD11B1 FKBP14 RUNX1 GALNT2
COL6A5 GAP43 VASH2 COLEC12 C1R KDELR2 NANOGNB MAN1C1 TGFB3 HSD3B7 CYP19A1 C1S PLXDC1 VASN CERCAM NGFR CEP295NL APOL1 LRRN4CL LTBP4 PIEZO2 STEAP2 NAMPT LIPG BMP1
RPL22L1 MFAP4 HAUS7 KLF4 PHEX RDH10 MT1M SFRP2 COL6A2 SLC39A14 RBMS1 TNFRSF1A STMN3 SIX3 NCKAP5L ZNF385A PLSCR1 FOXG1 UGDH ADAMTS15 F2RL2 FKBP7 NNMT CUTC THBS3
